Organism: Mus musculus
Source: Alliance of Genome Resources disease annotations
Evidence codes: IEA electronic annotation

Associated genes (3):
- Pax3 (paired box 3): implicated via orthology, IEA based on PAX3 (Hsa)
- Foxo1 (forkhead box O1): implicated via orthology, IEA based on FOXO1 (Hsa)
- Pax7 (paired box 7): implicated via orthology, IEA based on PAX7 (Hsa)

Disease: alveolar rhabdomyosarcoma
A form of RHABDOMYOSARCOMA occurring mainly in adolescents and young adults, affecting muscles of the extremities, trunk, orbital region, etc. It is extremely malignant, metastasizing widely at an early stage. Few cures have been achieved and the prognosis is poor. 'Alveolar' refers to its microscopic appearance simulating the cells of the respiratory alveolus. (Holland et al., Cancer Medicine, 3d ed, p2188)
Identifier: DOID:4051
Synonyms: alveolar childhood rhabdomyosarcoma; alveolar rhabdomyosarcomas; FOXO1-RELATED CONDITION; pediatric alveolar rhabdomyosarcoma; rhabdomyosarcoma 2; RMS2
Parent terms: is a rhabdomyosarcoma
